# arterial endothelial cell differentiation

Organism: Canis lupus familiaris
Source: Gene Ontology annotations
Aspect: biological process
Evidence codes: IEA electronic annotation

The process in which a relatively unspecialized endothelial cell acquires specialized features of an arterial endothelial cell, a thin flattened cell that lines the inside surfaces of arteries.

Genes annotated directly (2):
- HEY2 (hes related family bHLH transcription factor with YRPW motif 2): involved in, IEA
- NOTCH1 (notch receptor 1): involved in, IEA

Identifier: GO:0060842
Parent terms: is a blood vessel endothelial cell differentiation
